# Driver genes in ACYC

Organism: Homo sapiens
Source: IntOGen compendium of mutational cancer drivers

Drivers (12):
- CDKN2A (cyclin dependent kinase inhibitor 2A): activating, (6% of 35 samples, CBIOP_WXS_ACY_2019)
- CRTC1 (CREB regulated transcription coactivator 1): activating, (9% of 35 samples, CBIOP_WXS_ACY_2019)
- ESRRA (estrogen related receptor alpha): activating, (6% of 35 samples, CBIOP_WXS_ACY_2019)
- HLA-A (major histocompatibility complex, class I, A): loss of function, (14% of 35 samples, CBIOP_WXS_ACY_2019)
- KMT2C (lysine methyltransferase 2C): loss of function, (11% of 35 samples, CBIOP_WXS_ACY_2019)
- KMT2D (lysine methyltransferase 2D): loss of function, (14% of 35 samples, CBIOP_WXS_ACY_2019)
- NOTCH2 (notch receptor 2): activating, (6% of 35 samples, CBIOP_WXS_ACY_2019)
- PIK3CA (phosphatidylinositol-4,5-bisphosphate 3-kinase catalytic subunit alpha): activating, (6% of 35 samples, CBIOP_WXS_ACY_2019)
- PIK3R1 (phosphoinositide-3-kinase regulatory subunit 1): loss of function, (6% of 35 samples, CBIOP_WXS_ACY_2019)
- PPP2R1A (protein phosphatase 2 scaffold subunit Aalpha): activating, (6% of 35 samples, CBIOP_WXS_ACY_2019)
- RUNX1 (RUNX family transcription factor 1): loss of function, (6% of 35 samples, CBIOP_WXS_ACY_2019)
- TRRAP (transformation/transcription domain associated protein): activating, (6% of 35 samples, CBIOP_WXS_ACY_2019)

Parent terms: is a Cancer driver genes, all tumour types
